Organism: Homo sapiens
Source: Rat Genome Database disease ontology annotations
Evidence codes: IAGP association of genotype and phenotype

Genes annotated directly (2):
- NUSAP1 (nucleolar and spindle associated protein 1): IAGP from ClinVar PMID:25741868
- PNKP (polynucleotide kinase 3'-phosphatase): IAGP from ClinVar; IAGP from OMIM; IAGP from ClinVar PMID:15749016; 9 more

Disease: microcephaly, seizures, and developmental delay
A developmental and epileptic encephalopathy characterized by microcephaly, infantile onset of seizures and developmental delay that has material basis in homozygous or compound heterozygous mutation in the PNKP gene on chromosome 19q13.
Identifier: DOID:0080457
Synonyms: DEE10; developmental and epileptic encephalopathy 10; early infantile epileptic encephalopathy 10; EIEE10; MCSZ
Parent terms: is a early infantile epileptic encephalopathy; is a autosomal recessive disease; is a developmental and epileptic encephalopathy; is a microcephaly; is a visual epilepsy; is a Developmental Disabilities
